Transcription factor: ZIC2 (Zic family zinc finger 2)
Species: Homo sapiens
Database: ChEA3 tissue library, innate immunity
Content: genes co-expressed with the factor in samples of this tissue

Co-expressed genes (300):
VANGL2, CDH2, IRX2, ZIC1, RCOR2, RFX4, POU3F3, SCHIP1, FAM171A1, NADK2, PFN2, KIF21A, FEZ1, NPAS3, PPFIA2, HMGN1, DDAH1, SLC35F1, NUDT11, SNAP91, NREP, FGF11, EN1, IRX1, MAP9,
CTNND2, PAX3, PDZRN3, FIBIN, PHF21B, GPM6B, TUBB2B, TMEM132C, HTATSF1, RCN2, CRMP1, RUNX1T1, CACHD1, SOX11, TCAF1, POU3F2, LRRN1, ENO2, MN1, KIAA0408, NDRG4, SOX1, GPM6A, SEMA6A, NMNAT2,
CLIP3, ABI2, POU4F1, GNG2, PTN, SLAIN1, MEX3A, RGMB, ZNF536, CRISPLD1, SOX9, MAPK10, MAP6, FNBP1L, NTM, RBFOX2, PAM, NOVA1, SIX2, PTPRD, NFIA, BNIP3, AUTS2, CNN3, WNT3,
CASK, ADGRB3, HSDL1, ID4, SGCB, PPP1R3C, NSG2, DCLK2, SOBP, CD24, NCAM2, ST8SIA1, ARHGAP21, CTNNA2, PGAP4, RBFOX1, TMEM35A, SMARCA1, GOLGA2P10, EBF2, GRIA4, LRRC7, MORN4, KIF3A, WNT7A,
EPB41L4B, ELAVL2, KIAA1549L, LDB2, DACH1, RAB6B, EFNB3, B3GALNT1, PRR36, GRIA3, SYT11, PGAP1, LSM14A, IGDCC4, CPE, BCHE, APLP1, HEY1, GRIA1, MAGEF1, TRIB2, DZIP1, NCAN, DPP10, CXADR,
DPYSL4, NAPB, KAZN, NRG3, NR2F2, EBF3, ARHGEF25, TRAM1L1, JAM2, NAP1L1, AGAP1, ELAVL4, CRB2, NAP1L3, RCN1, NOVA2, ARFGEF3, MAGED4B, RP11-382A20.3, GDPD2, GNAO1, PDE9A, USP22, TUSC3, POU3F4,
MEGF10, NEO1, MAGI1, STMN2, TSPAN5, DIRAS1, NFIB, WNK3, KIF26B, DCX, RNF182, PKIA, PJA1, ST8SIA2, DPYSL3, NOL4, CALB2, ZNF711, NDFIP1, CCDC184, ROBO1, CASD1, ADGRL2, HABP4, MYH10,
SERTAD4, MID1, REEP1, KCNQ2, NYAP1, NLGN4X, MTURN, TTC3, DIRAS3, DCLK1, LMTK3, TMEFF1, SDK1, DAB2IP, SORBS1, DPYSL5, PAK3, STOX2, PCP4L1, TRIM2, SALL2, ZIC4, TRIM9, CDK5R1, SCD5,
CACNA2D1, ADCYAP1, TMEM178B, FZD3, ROBO2, NHLH2, CADPS, CHL1, ATAD1, SV2A, TMEM47, ANK2, ZIC3, ZNF532, CBY1, TFAP2B, KIF5C, LYPD1, CASTOR3P, KIF5A, MAP2, ZNF423, NAP1L2, NLGN3, NEUROD6,
SOX4, TENM2, PCDHB2, DLG3, DBN1, SULT4A1, IL17RD, CDO1, RP3-403A15.5, SHC3, PNMA8A, ELMOD1, BEX1, JPH4, SEPTIN3, PURG, GYG2, KLC1, CFDP1, B4GAT1, GRIK5, MLLT11, ATP1A3, TUB, MBOAT2,
TAGLN3, PCDH10, FRRS1L, DAB1, DLG2, DACT1, NOS1AP, SYT13, SLC17A6, FSTL5, PIP4K2B, NRXN1, IGFBP2, MSL1, PCDHB14, PCDHGB7, SPTBN1, LRATD1, DNER, LRIG1, TCEAL4, CACNG4, TMSB15A, FABP7, SGCE,
GPR161, ZNF521, FHL1, NDN, TMTC4, BOC, KIAA1549, PPP2R2B, TUBB4A, TSPAN6, CBX1, FAM171B, MPP2, KIF3C, PCDHB10, ADGRL3, NUDT10, PON2, NXPH4, PNMA2, ZIC5, RAB3C, EFNB2, FLRT3, LRP4
